increased cellular 24-methylene lanosterol level
Schizosaccharomyces pombe, PomBase single-locus phenotype annotations

A cell phenotype observed in the vegetative growth phase of the life cycle in which the amount of 24-methylene lanosterol  measured in a cell is higher than normal.

Identifier: FYPO:0008296
Parent terms: is a increased level of substance in cell during vegetative growth

Genes whose perturbation gives this phenotype (1):
- dap1 (cytochrome P450 regulator Dap1): dap1delta (deletion, Enzyme assay data) PMID:17276356
